Organism: Homo sapiens
Source: ChEA3 tissue library, hematopoietic
Content: genes co-expressed with the factor in samples of this tissue

Co-expressed genes (300):
AGRN DVL1 TMEM54 HMGA1P1 CBARP GLIS2 GJD3 CTXN1 CHPF SLC4A2 FLNC RP11-805F19.4 CEP170B LONP1 PLXNA1 TMUB1 AP1S1 HMGA1 CTC-360G5.8 VARS1 NACC1 OPLAH ARHGEF25 HEPH CCNO
RP11-5A19.5 PYCR1 MTSS2 CDC42EP1 ARHGAP39 PCBP4 PKP3 AC234582.2 CNOT12 GIPC1 CHAC1 GRIN2D VPS37D UBE2S NFE2L1 PACSIN3 RAC3 SCAF1 YDJC CCDC106 ITPKA KLC2 SCYL1 ACTN4 DGCR2
KISS1R SDF4 DLX1 MRC2 REEP6 SNPH SERPINH1 FSCN1 MMP14 NIBAN2 VEGFA B4GALT2 FKBP10 LINGO1 ABL1 ECI1 TMEM240 RP13-77O11.8 SSX15P SLC39A7 NOTUM PDLIM4 GOLGA2P7 RCN3 AMH
RPS2 TMEM198 PCGF2 FDXR CBS SEPTIN5 SLC25A1 SEMA3F ZBTB45P2 LTBP4 SH3PXD2B LOXL1 UBE2SP2 ICAM5 STC2 ATAD3A MXRA8 MMP2 SLC1A5 SCRIB COLGALT2 CELSR2 KLHL17 COL6A2 MAGEA9B
UBE2M FN1 BOP1 TGM2 HTRA1 G6PD AJM1 AARS1 EPOP PCOLCE FNDC4 JAG2 GAS6 CARM1 CD151 PPP1R14B IRX2-DT SHC1 SCARF2 MYADML2 COL16A1 RBM42 KHSRP ITPR3 PSMD3
HSPG2 GCNT2P1 HRCT1 LAMC1 ESRRA ZNF777 PEDS1-UBE2V1 SLC52A2 CYC1 SACK1H NELFB RP11-960H2.1 SLC26A10P COL6A1 FHOD3 CAVIN1 HAPLN2 FOXL2 PRRC2A AC234582.1 NR2F6 CIMAP1D B3GNT9 AMOTL2 NOC2L
SOHLH1 CAMSAP3 NSMF LMNB2 TTLL12 CTU1 DPYSL3 TGFBI ATN1 MAGEC2 ZNF598 RP11-834C11.12 HSPB1 RCOR2 ABCA3 ELK1 PC EEF2 SERINC2 CPZ MFGE8 B4GALNT4 SREBF1 ERF GPC1
CCDC85B SESN2 PPDPF PLOD1 RP11-357K9.2 SNAPC2 WLS RP11-146F11.2 PSAT1 GBX2 HSPA12A MRGPRF SEPTIN8 GALNT5 FZD2 BAG6 HYOU1 PRRX2 PERM1 LMTK3 ITGB5 CLPTM1 FOXQ1 SLC7A5 VASN
TOMM40 TRAF7 NLGN2 TERT SLC39A14 TRIB3 EMILIN1 MAGEA2B PTMS TMEM158 AP3D1 ITGA3 GAGE2E ASNS IQCJ-SCHIP1 CD164L2 PDAP1 ASPNAT FIBIN DKK3 NFKBIL1 TPM2 ZCCHC24 TMEM250 NCS1
DDIT4 ENG SYNGR3 PTPRU ISOC2 HOXC10 CKB TSPAN4 SHMT2 SIX2 PGAP6 EPHA2 CALM3 PCYT2 RPP25 MDK RP11-815J4.7 ATOH8 HMX3 MLLT1 SF3A2 IGFBP6 ADAMTS5 RAB11FIP5 PRELID1
MEX3D TUBB3 ENDOG FGF21 GDF1 TRNP1 BCL2L12 STX1A LAMB1 GAGE2A PCDHGC5 KAZALD1 P3H3 PCDHGA2 TRIP6 PLEKHN1 GJA1P1 GGN ATP1A1 TMEM129 FSTL1 GAL CDT1 NXPH4 EIF5A
NDST1 CENPB JSRP1 CD276 TRAP1 IQSEC2 RNF187 MAST2 FOXP4 EIF4EBP1 HOXB9 HDLBP ARHGEF16 MRPL12 ERRFI1 SLC2A4RG IGFBP4 ITGB1 GANAB HIRA TNFRSF12A COL6A3 PPFIA3 SGTA SEPTIN10

Transcription factor: SIX5 (SIX homeobox 5)
